# MHH-ES-1

Organism: Homo sapiens
Source: Harmonizome dataset Klijn et al., Nat. Biotechnol., 2015 Cell Line Gene Expression Profiles
Set type: cell line
Association: gene-cell line associations by differential expression of gene across cell lines
Measurement: gene expression by RNA-seq

High expression (1405):
CLUL1 CACNA1I MTR LOC100128416 ASPM LINC01547 UBR4 AASS TROAP KIF14 SIK3 RIF1 ACACB ANKRD42 PTCH2 HOOK1 ZFC3H1 ACIN1 EPB41 JAK1 MSANTD2 HEATR1 TICRR ZBED6 NBPF3
DDIAS TNS1 KANK3 CHD3 ZNF704 ZNF154 AFF1 NCBP3 CACNA1G ZNF678 ZRANB2-AS1 IPO9 YPEL5 BDP1 LRP6 ZSWIM6 RAVER2 ATP11C ZBTB37 TTC21B UBE4B L3MBTL3 ZC3H11A ABHD6 ZNF142
SPATA6L EPB41L2 KNTC1 CENPF TULP3 OTUD3 KCNN1 LOC150776 TRIM25 DOP1A ERFE HP1BP3 ZNF445 CROCC GLG1 ZDHHC17 EP400 SPEN PTPN13 MACROH2A2 TPR STEAP2 RGL1 RAD54L ANAPC7
LOC100130548 BARD1 PIF1 CROCCP3 CSAD DLG2 STIL TARDBP KCNAB3 INO80D CEP78 R3HDM1 KIAA1958 ADAM1A PAPPA EXOSC10 TMEM200B AKAP7 UBE3D FLJ38717 RSBN1 RBM27 CCNT2 LOC100506124 LOC100505951
HOXC6 CLASP1 CCNL2 TEAD2 TMPO DAPK1 LOC100130428 RPS15AP10 CDK3 TNRC6A TOGARAM2 ZKSCAN2 ZNF618 KMT2A LONRF1 CSRP1 POLE VPS13A SGSM2 HIPK1 TRIP12 PNPLA3 ZMYM4 MAPT STAMBPL1
EIF4G3 DDR2 TSC1 NPFF LUC7L MBD5 SLC30A5 ATF7 BUB1B ZBTB40 FNBP4 TBX1 SF3B1 VMO1 ESPL1 POU6F1 INVS CAPRIN1 ANKFY1 LOC100288637 LOC100652999 DCLRE1B PRKDC OBSCN TTN-AS1
FBXO43 DIXDC1 GNRH1 PPP1R12A CROCCP2 SP1 TMEM240 KDSR CEP295 IKZF2 RNF169 MPHOSPH9 LINC01004 TEN1-CDK3 CRLF1 CCDC77 LOC644961 CCDC138 PARPBP ZNF514 METAP1D MEIOB KIF15 ZNF714 CSPG5
LOC100287896 ZDHHC21 IGF2BP1 NFYC-AS1 ANKRD24 CEP290 NMI ZBTB34 GIGYF2 DCLRE1A LOC100506870 PTCH1 FAM168B KMT2D SMA4 APAF1 ARID2 ZNF202 ZNF112 MED23 SVBP SLC30A3 ATIC CRK SAP130
NRDC ZNF532 KIF18B SKP2 MDM4 FUS SFPQ SRSF11 SIRT1 LOC100507346 EFNB1 AGER KPNA6 GALNT4 EMSY KANSL3 POC1B-GALNT4 RTKN2 MAP3K2 WDFY1 DENND2C SIKE1 RFTN2 UTP20 ZDHHC3
PAFAH1B1 CCDC171 LOC100506473 INTU RO60 KLRA1P DHX9 NCKAP1L RBM12B SPIN1 MIR4292 MKLN1 PHF13 KDM4A ARHGAP17 CCNT1 PRPF8 STXBP4 FOCAD TUT4 C1orf174 CACHD1 MTMR4 ERCC6L2 FZD4
DYNC2H1 EPC1 ATAT1 DPY19L3 TCHP NINL CYP2D7 MASP2 TNKS NCKAP1 ZMYM1 AP4B1 COPS7B NFRKB F2R AP4B1-AS1 TTLL4 PRDM10 KATNAL2 KIF2C ERCC3 SNORD14D LOC284009 FLACC1 RBM4
EFCAB7 USP33 MIR5047 PSMD1 LAG3 MGA CACNB2 CEP95 GRK5 NKTR SCAF11 NEB MYO10 KIF27 FBXO36 TOR1B USP48 CPSF6 SIPA1L1 ADAMTS4 IFT172 CCDC90B NASP ADGRA2 TTN
SAP30 SART3 COL11A2 KYAT3 DCHS1 PRPF40A XRCC2 CEP85 ZNF77 FNBP1 HNRNPU MORC2 TMEM59L SCARNA12 CNOT9 RABL6 ZNF70 ECPAS AMH LRATD2 ZNF587 ZNF764 LINC01089 NAA25 GAS2L3
MCM8 SCNN1D LOC90784 FDX1 BPTF KNL1 LOC389765 HSDL2-AS1 SIM2 EXOSC2 AGO3 VPS13A-AS1 R3HDM2 RBMXL1 ADCY10P1 FCGRT MARCHF7 DGKD NAV1 GFOD3P IL11RA SCLY NUP188 ORC1 PHTF1
HECTD4 MYSM1 GYG2 NFIA ZYG11B CDON CD99P1 HSPA12B ZNF236 PLEKHM3 RBBP4 TGS1 WDR27 CCDC150 RNF10 RSRP1 SYNGAP1 LINC01000 PHLPP2 FAM156A SNORD103A SLC5A6 SLC17A7 KANSL1L MED17
UBXN7 ZNF197 SKIDA1 HECTD2 PRG4 ANAPC1 LOC284600 ZBTB20 LRCH3 NRIP2 ALS2 ARHGEF25 POLD3 CCND1 CLCN6 PARD6G-AS1 PRRC2C INPP5E ZNF782 AMMECR1L NCAPG PKN2 LGALS8 KPNB1 HNRNPH1
KDM4A-AS1 USP24 AK7 CASP8AP2 CDK5RAP2 USP21 SMPD4 CDC27 NIBAN1 STK36 RBM44 CBX5 SRRM1 LOC100653061 DYNC1I2 ZNF605 PHOSPHO2 ALX3 IWS1 LATS1 ZNF652 ZZEF1 SEPT5-GP1BB PIKFYVE ENTPD3
PCF11 DDX55 DPYSL2 SRR PTBP2 FANCA ZC3H13 PUM1 DNM1L TARBP1 ANKRD17 NFYA CSDE1 GNB3 LOC90834 DNMT3A SNORD14C NCAPD3 NR2C1 CITED2 ZNF814 SLC35E2B ZFYVE9 SAMD14 FADS1
TCERG1 PTPRS TBC1D9 CAD MDN1 ATXN7L1 TTC28 SETX ZNF16 LOC202181 KIF1B JRK FBXO42 POGLUT3 SRSF10 BAZ2A SEPTIN5 MIR4258 PRRC2B MIR3614 RLIM KPNA2 CIT SZRD1 IQCC
GRIK5 BAHCC1 SNORA29 BUB1 EGF DDHD2 REV1 C4orf36 RBM14-RBM4 GABBR1 MTOR CAV1 ZNF436-AS1 TRIM66 SKI EZH2 FAM227A TAS2R68P GUSBP15 FUBP1 IGFBP2 METTL22 DDI2 LRIG2 PREX1
LOC100506276 RERE RBM33 ZNF703 ZNF740 TCF12 PMS1 ZNF775 GNAQ ZNF354B PTCHD3P1 MBD6 TRIM33 BRIP1 UNKL GPR162 MSS51 ZNF234 SLC26A10P CHORDC1 CEP152 TRIM65 KLHL29 SMG6 SNRNP200
JAM3 KHDC4 OTUD1 AGFG1 TTL RBM15 DRC2 KIF28P RPL12 EP400P1 RNPC3 ABI2 KLHL8 ATG16L1 GPRASP1 CPNE7 GLI1 TSN PRDM2 METTL16 ARID1A CAMKK1 SMC5 FBXO24 MNT
SNORD62B STARD9 TAS2R20 RNF141 PHIP SNORD14E FZD1 UBE2F-SCLY USP45 ARHGEF10 PHF2 SEC22C LOC653160 MON2 KMT5A XRCC5 ALG6 FOXO3B IL1RAP FBRSL1 MPIG6B ATG4B EFCAB13 HASPIN USP37
TBKBP1 MIR3153 CDH23 ANKRD23 CLSPN JAKMIP3 OCLM CENPE SETD1B MT-TL2 MIR4321 PHOSPHO2-KLHL23 ASIP TET3 MT-TS2 ELK4 EYA3 ZNF281 LOC100653137 ARHGEF12 CTDSP2 SRSF7 SNRNP40 FSD1L SRSF2
MARCHF1 SNHG3 WDR12 LOC338667 PDSS1 ZBTB39 DDX51 WASF1 ZBTB17 OLFM2 ZNF362 IQGAP3 SLC2A13 CBX2 ZNF484 CAMSAP2 ZBTB43 ARHGAP11B TONSL THOC1 SLC16A1-AS1 KLHL23 CNTRL SH3PXD2A TARBP2
PPP1R26-AS1 SLC35E2A WDFY3 ACTA2 ALMS1 NBPF14 AFG3L1P ZNF644 HNRNPA1 RDX LARS1 WDR5 GDF11 IRS1 GPR135 ING5 CBR3 PRP4K ZNF276 FAS GPSM1 ZNF510 ZNF589 SMG1 UHMK1
NUP107 MOB1B SRSF1 DDX12P RCOR1 TNRC6B TMPO-AS1 SYDE2 CUL5 THRAP3 GIGYF1 COLGALT2 AVIL MYH3 NEMP2 RBBP6 TAF6L ANKRD6 NCAPH RAPH1 FBF1 PSRC1 BAZ2B BUD13 ENO4
SMARCD1 CCDC14 ABCB6 IL18BP NPPA-AS1 SEPTIN10 ACAD8 DLX4 MIR1254-1 ZIC2 DDX6 FP6628 SMARCC2 RAD52 CARHSP1 C1orf159 XPO7 ALG9 GNRHR SETD2 RANBP2 MIB1 LANCL1 RBMX MTX3
ITFG2 MAP1A LRRC37A3 TIAL1 RAD51AP1 NUCKS1 STRADA RSF1 COG7 FADS2 TEN1 RABGAP1 ZNF623 HNRNPA3 SRRM2 THAP3 G3BP2 GP1BA ZNF121 DMTF1 SLC29A2 USP46 CDK19 TRIM69 SLC23A3
MOV10 PLPP6 RIPOR3 PRELID3A UCHL5 RAP1GAP ACRV1 ARL10 PCNT AHCTF1 LHX4-AS1 MIR186 SLC25A30 NPTXR SLFNL1-AS1 TP53BP2 HERC2P2 SPRN MAML1 USO1 ANKRD26 CYP2D6 TSR1 NSD3 MIER1
DDX17 POGZ ZNF117 ABTB2 EPC2 CTAGE7P BICRA AMN MYO1H NEURL4 WWOX LMOD1 MTERF3 PRDM15 PTAR1 MTG1 SCMH1 ZNF507 VPS13B ZNF397 NFIB TIA1 CSPP1 CDC73 PKN3
CHD9 ZNF692 ZNF81 ZC3H6 TIMELESS PTOV1-AS1 CDCA2 SGO2 LOC100128908 TMEM220 MIR3064 DDX5 EXO1 TRIM46 LOC100652897 NCKAP5L CAND1 FOXM1 GARNL3 SPG7 C20orf96 PCM1 ENTPD4 CRAMP1 CACNA1H
MIR1304 NGFR RIMKLB LOC100287837 LIX1L FAM151B ID2-AS1 ZNF594 USP1 INTS8 CLIC4 CLCC1 CDK13 CREBZF MFAP4 NUP214 GTSE1 STMN1 MTMR9 YTHDF2 TFCP2 ATF2 SNORD103B PADI2 LOC100507520
PDE4DIP GEN1 CWC22 BBS5 LOC100507424 ULK1 WDR33 SHF HMBOX1 ZRANB2 CKAP5 FANCC RCC2 MTERF4 KASH5 HNRNPLL BIRC5 ZNF326 KIF7 PRDM11 TAS2R19 DYNC1LI2 BRD3 PIAS2 DBF4B
ATXN2 UBQLN1 LRRC40 KDM1A INTS6L ARID4B CEP164 HAP1 RND2 MEX3A MYH10 DGCR8 STK25 DDX20 SLC25A34 ZNF384 FAM86FP GSTM2 PARGP1 PCSK4 LUZP1 CLN8 ZNF519 ODF2 MRPL30
CREB1 YWHAE PHACTR4 HJURP SNORA48 PTOV1 ZNF789 SFSWAP CBX1 AGL LOC100506504 GRIK1 STRIP1 MED22 USP15 LYG1 ASB6 GAPVD1 SAFB2 RNF41 ZBTB26 DNAH10 ELP1 MKI67 ZGRF1
PRRT2 ODF2L LOC100129216 LRP5L CCDC82 PPP6R2 ZNF407 KDM5A SYT2 ATP1A1-AS1 TBC1D32 TSPYL2 MLLT3 E2F7 HELZ EXTL2 LOC100130219 MIR4749 POP1 PRR14L SERPINH1 FBXW2 ARHGEF17 KAT7 MYO9A
AMOT NHLRC2 MIR1178 SRGAP2B PLCD4 ZNF767P SNORA17B NYNRIN UBFD1 PASK RBM12B-AS1 RCHY1 ZNF37BP ZW10 PRPF39 GPRASP3 EEA1 CDC37L1 ZFHX3 PAX6 SWT1 PKIB TMEM91 IQCN DCAF7
RBFOX2 DDX42 SNORD54 CEP97 QRICH2 CLMP LARP4 SPATS2 TSTD2 RMI1 MAP3K20-AS1 NAF1 SNORD97 SNAPC4 LIPT2 PAPSS1 FAM184B FGF11 TMEM245 MTERF2 SNX18 CCDC92 CEP83 ANP32A-IT1 ATP1A1
ZNF280C TCEA3 CTXN1 RFC5 UBAP2L DCAF17 SSR4P1 NUF2 COX20 RPA2 MIR1279 STX2 UBR5 TP53BP1 KCND1 NACC2 SNORD88C PMCH LCORL FIRRM NBEAL1 FASN BMPR2 LGALS8-AS1 C1QTNF12
FRS2 KIFC3 ANKRD36B WDR75 DNAJC11 LOC100379224 SNORD1C UBE2E3 DLX2 ARK2N SCARNA27 PNISR WDR19 PTPN14 TIGD1 KIAA0753 MNS1 CAPN10 SIN3B PHGDH NCOA2 RPRD2 SYNC CREBBP FOXJ3
OSCP1 NDUFS1 NFATC4 PPIG SNORD5 FAABTP ACSBG2 DLEU2L ZNF449 HNRNPR HOOK3 SERPINF1 MSH5 FHL3 ARHGAP19-SLIT1 NSG1 ZNF596 ILKAP KIFC2 GLI4 ARHGEF6 PDCL C1orf54 SMYD4 NLGN2
TSACC GTF3C4 UCP3 CEP44 AMDHD1 C21orf58 ARR3 MSH5-SAPCD1 EDRF1 IFT54 TMA16 PCOLCE WASHC4 TERT MORN1 OSBPL8 SMARCA1 CBR3-AS1 LOC100294341 FMNL3 SOS1 ZNF8 SRGAP2 TNPO2 BRF2
BCL6 ANKRD40 ZNF695 ZNF25 CDK14 BEND3P3 DOCK1 ZFP69B POC1B NUP160 CEP192 PAFAH1B2 AMN1 SPOP AAAS FUZ FZD3 ARL17A PALM ADGRG2 MIR4691 SMARCA4 CIP2A ARTN LOC100129534
LRRC47 STAR TTC3 FAM161A TET2 ANKRD52 USP28 ATRX GJC1 TCF3 DCP2 KPNA5 DYNC2I2 ZNF195 PAXBP1 PDP2 HNRNPD FAM186B CEP112 POLR1A TASOR2 LINC00641 ITGAE ZXDC UHRF1
BAG4 MT-TM STEAP1 SNORD79 BLTP1 PPP1R12B ATOH8 SMC5-DT PDS5B ALDH9A1 IFT70B CYB5R5 ZNF713 SLC6A9 CNTLN KLHL13 ZNF235 UBE2O ZNF93 DMXL1 SDHAP3 POLR2D HPX BRWD3 PAQR6
SSH1 SP3 ARHGAP19 NUMA1 SERINC4 SCAI PCOLCE-AS1 CEP135 LZIC BORCS7-ASMT FARP2 B3GALNT2 MAP2K5 ACAT2 LOC441124 PPP1R8 VPS13D CLK1 SNORA66 RBM25 SNORA18 MARF1 HUWE1 ATG10 WBP11
ANKRD11 ASH1L FGD1 AGO4 RABIF HDLBP LRIG3 MAMDC4 TNRC6C VWCE NBPF10 N4BP2 LRRC45 KYAT1 ZNF84 ZNF124 MIR4517 SPTAN1 RSRC2 TTF2 ANKAR LBH PHF6 LOC644656 SNORA75
ALG10 WDR97 ZNF785 KLF3-AS1 ABRAXAS1 ZNF417 SH2B3 SLC23A2 SF1 TBCEL C1orf216 ERI3 STK40 RC3H2 WHRN SNORA73A CEP170 LOC100133315 CNOT6 EML4 LOC100287497 DIS3L2 NEMP1 MEIS1 TMEM237
CHAF1B BTN2A3P NOP2 ZNF638 FAM171A2 PANK4 TLCD5 DEPDC1 LOC100288069 PRPF38A ZNF852 LOC100130027 KLHL17 DNMT1 SREK1 ZNF671 DGKE ZNF10 SRCAP SNORD36B IPO5 SHPRH TTC13 ATN1 AS3MT
LOC100506746 AGO1 VEZF1 RALGDS IFT81 SCML2 EGFL8 GON4L ZNF641 AIRIM RPAP3 ZNF75A DYRK3 ZNF776 RFX7 RBM19 SF3A3 ILF3 FOXH1 CTDSPL2 SLC10A7 USP34 ELP6 FBXO5 LTO1
MAP3K20 DTX3 PRR3 ZNF292 GNB1 ANGEL2 ATP6V1B1 IFT25 LOC100130950 LOC100506730 BRD1 RBM14 ZNF664 ZNF565 VIRMA NVL SORD LMF1 AHSA2P INTS3 RREB1 CDK20 NODAL ORC2 PRDM10-DT
LY6G5B NRF1 CEP162 TMEM117 WRN SNORD20 SMG7 BATF3 SLC25A41 MRM3 BRAP SNORD21 ZNF833P CLCN5 NUP85 VANGL2 RPA1 PJVK SGSM3 STAU2 FGD4 TAS2R14 MAMSTR EHMT1 SMC2
GEMIN5 NARF-IT1 ZNF280D SBF2 ZNF497 ZNF106 ASAP1 TOE1 SNORD38A DDX11 CDCA3 TET1 ZKSCAN8 ZNF516 ADARB1 SMO SNORD29 LUC7L3 POLR2A NOL9 C18orf54 RNF122 WLS IARS1 FNBP1L
ANTXR1 GPATCH3 TSPAN9 USP31 APC KHDRBS3 SAPCD1 GXYLT1 SNORD38B CASP7 MKS1 CS MN1 INPP4A CTSK SMAD4 MIR3917 SNORD58A MIR7-1 UNK MATR3 TRIT1 PRPSAP1 SENP1 SNORD26
TPCN2 CCAR1 CTR9 CAMSAP1 MIR4453HG PLA2G4B PARP11 ZNF808 FBXO44 RFX3 ENTR1 RNF214 ERV3-1 ABL1 ZNF224 NXPH4 PIAS3 AMPD1 PGGHG HMGXB4 MACF1 RGS5 ZC3H12B ANKRD36 PPP3CB
ZNF2 DYNC1H1 LTBP4 OSGEPL1 ARMC2

Low expression (218):
SPRYD7, WIPF2, BLOC1S4, MANBA, SDF2, MTHFS, FCHSD1, POLDIP2, GEMIN6, ARPC4-TTLL3, SPCS1, ASL, TMEM62, IFT20, GBE1, ST20-MTHFS, SLC25A39, REPS2, TLCD1, ECE2, MIR635, ARPC4, SNX14, APEH, LOC100289361,
BRK1, MIEN1, MT-ATP8, NUDT16, TADA3, TMEM9B, AATF, FUCA2, AIG1, EIF1, DHRS7, NKAPP1, WIPI1, GALNT1, TADA2B, COMTD1, TTC7A, LOC257396, NCEH1, C3orf62, ANKRD28, RELL2, RPLP0P2, PIGS, VMA12,
NABP2, TXLNA, COMMD6, CIDECP1, PIR-FIGF, AP1B1, B3GNT2, GSAP, LACC1, HACL1, LOC100288846, TTC12, PSENEN, HERC3, SRPRB, OSTF1, EMC3, RAB5C, LINC00467, EAF1, RAB5A, TMEM115, STARD3, OXSM, RAMAC,
CYB561D2, SMIM11, CDIPT, PEX12, SLC43A2, ARF4, SRGAP3, PP2D1, PDCD10, NEK8, CFAP184, CALM2, RPUSD3, FAM81A, PRKCD, ATG7, BABAM2-AS1, STX3, UQCC5, COA8, ADSS1, FAM174A, JAGN1, STK10, ROGDI,
SLC41A2, PRKAR2A-AS1, GPR179, CAMK2N2, RAD51L3-RFFL, SH3TC1, CPD, SLC22A4, RBKS, BHLHE40, GLB1, TUSC2, CRYBG3, MTMR14, NAMPT, SELENOK, SCRN2, POLR2J4, GYG1, MRFAP1L1, TMEM14A, ZEB1-AS1, IL15, SORBS1, JUNB,
RUNX1, SEC61G, MANEAL, COX14, SHROOM1, EHD4, GOSR1, RASL11A, LOC391322, HIVEP2, UGP2, LOC100131373, LACTB, SFMBT1, PPM1H, HEBP2, STARD5, RPL23, ERLEC1, LINC00997, COPRS, ARL6IP5, RNF13, UBE2D4, LINC01588,
MIR4723, NDUFAF3, USP12, ABHD14A-ACY1, SWSAP1, DHRS11, UBAC2, PDE12, CRPPA, ARHGAP27, IRF5, ETHE1, NLK, SDSL, BOLA3, CIDEC, MICAL2, NEK9, KLF10, YIPF2, ORMDL3, LSM3, YIF1A, OSBPL2, GHDC,
SUPT6H, SEC13, SEC11A, EIF1B, MIR4271, LOC100652758, PLEKHF1, TMEM40, RPL19, CPM, LMAN2, GAS6-AS1, LURAP1L, MAN2B2, LRP10, GM2A, ATP5ME, PRAG1, IFI30, SPAG5-AS1, SLC25A13, SERINC3, OAT, ZNF524, NIPAL2,
SDHAF1, PHACTR2, BABAM2, NME6, RFFL, DNAJC7, TMED9, MAPKAPK3, TNFAIP1, ZNHIT3, SELENOT, STAG2, HM13, GOLGA5, ATP5F1EP2, ALDH3B2, LRPAP1, CRADD
